# Gria1

Organism: Mus musculus
Source: miEAA, miRTarBase mature

microRNAs (4):
mmu-miR-7b-5p, mmu-miR-149-5p, mmu-miR-136-5p, mmu-miR-758-3p
